# BL1476 (PNKP)

Organism: Homo sapiens
Source: Harmonizome dataset NURSA Protein Complexes
Set type: protein complex
Association: protein-protein complex associations by identification of protein in complex recovered using IP-MS
Measurement: protein complex by immuno-precipitation followed by mass spectrometry

Genes (201):
AARS1, ACTB, ACTC1, ACTL6A, ACTN3, ACTN4, AHCY, ALDOA, ANXA2, ARHGDIA, ASNS, CACYBP, CAPG, CBX3, CCAR1, CCAR2, CCDC6, CCT3, CCT7, CCT8, CDC5L, CHAF1B, CLASP1, CLASP2, CLIC1,
CLTC, COPA, COPZ1, CPSF6, CSRP1, CTTN, CUTA, CUX1, DCD, DDB1, DDX17, DDX5, DDX52, DNM2, DSG1, EEF1A1, EEF1A2, EEF1B2P3, EEF1D, EEF1G, EIF4A2, EIF4A3, EIF5AL1, EMG1, EML3,
ENO1, EPRS1, ESPL1, EZR, FIP1L1, FUBP1, GANAB, GPI, GTF2I, GTF3C2, H2AC8, H2BC10, HCFC1, HDAC1, HNRNPA1, HNRNPC, HNRNPD, HNRNPK, HNRNPR, HNRNPU, HSP90AA1, HSP90AB1, HSP90B1, HSPA1B, HSPA4,
HSPA5, HSPA6, HSPA8, HSPB1, HSPD1, IARS1, ILF3, IQGAP1, KCTD3, KHSRP, KIF23, KIF2A, KIFC1, KPNB1, LAS1L, LDHA, LDHB, LENG1, LIG3, LMNA, MAP4, MATR3, MAU2, MED21, MTA2,
MVP, NACA, NDRG1, NFATC2IP, NSD3, NSUN2, NTPCR, NUDT21, NUP153, PABPC1, PARP1, PAWR, PBRM1, PCBP1, PCBP2, PCNA, PEBP1, PGK1, PKM, PLA2G4A, PLIN3, PLOD1, PNKP, PPIA, PPP1R10,
PRDX1, PRDX6, PSMA2, PUF60, PUM1, RACGAP1, RAN, RAVER1, RBBP4, RBM25, RCOR1, RFC1, RFC3, RFC5, RPA1, RPL10A, RPL11, RPL21, RPL7A, RPLP0, RPLP1, RPRD2, RPS27A, RPS4Y1, RPS8,
RUVBL1, RUVBL2, S100A9, SEPTIN2, SEPTIN9, SF3B3, SFPQ, SHKBP1, SLTM, SMARCC2, SMC1A, SND1, SNRPD3, SP1, STMN1, SUMO4, SUPT16H, SYMPK, TAGLN2, TAGLN3, TANC1, TARDBP, TCP1, TDP1, THOC2,
TKT, TMPO, TOP2A, TOP2B, TP53BP1, TPI1, TPX2, TRIM28, TRIM33, TRPS1, TUBA3E, TUBA4A, TUBB, TUBB4B, UBA1, UBE2N, VARS1, VIM, WDR5, XRCC1, XRCC5, XRCC6, YWHAG, YWHAQ, YWHAZ,
ZNF148
